# Pentose Phosphate Pathway

Organism: Homo sapiens
Source: PathWhiz, Enrichment Map gene sets

Genes (14):
ALDOB DERA FBP1 G6PD GPI PFKL PGLS PGM1 PRPS1 RBKS RPE RPIA TALDO1 TKT

Identifier: PW088265
